# epinastine

Organism: Homo sapiens
Source: DSigDB
Evidence: PubChem bioassay activity

Targets (1):
- DRD1 (dopamine receptor D1): Potency 15.8489 uM
